Organism: Caenorhabditis elegans
Source: WormEnrichr library Phenotypes WormBase 2018
Set type: genes associated with a phenotype

Genes (69):
arrd-13, bar-1, cki-1, cul-1, daf-16, dpy-26, eaf-1, efl-1, egl-13, egl-18, egl-26, egl-27, egl-38, egl-43, F44B9.5, fkb-6, fos-1, fzr-1, fzy-1, gls-1, hda-1, hlh-28, hlh-29, hlh-8, hmg-1.2,
hmg-3, ipla-1, K12C11.1, lag-1, let-502, lin-15A, lin-17, lin-18, lin-29, lin-35, lin-36, lin-53, mbk-2, mel-11, mig-10, mig-12, mig-14, ndua-8, nhr-67, numr-1, osm-11, par-1, peb-1, pst-1, pvl-5,
pvl-6, R13H8.3, R13H8.4, R13H8.5, rsp-1, rsp-6, rsr-1, sdc-1, sel-8, sem-4, smn-1, smo-1, ubc-12, unc-40, unc-59, unc-6, xpa-1, Y54F10AR.1, zfh-2

Set: vulva morphology variant WBPhenotype:0000695
